Organism: Homo sapiens
Source: DisGeNET, all sources
Class: Disease or Syndrome

Score 0.3 or more (2):
- FKBP5 (FKBP prolyl isomerase 5)
- TGFB1 (transforming growth factor beta 1)

Score below 0.1, mostly text-mined (13):
- CADM1 (cell adhesion molecule 1)
- MTM1 (myotubularin 1)
- ALDH7A1 (aldehyde dehydrogenase 7 family member A1)
- BCS1L (BCS1 ubiquinol-cytochrome c reductase complex chaperone)
- CASR (calcium sensing receptor)
- G6PD (glucose-6-phosphate dehydrogenase)
- PHEX (phosphate regulating endopeptidase X-linked)
- PKD2 (polycystin 2, transient receptor potential cation channel)
- ABCC8 (ATP binding cassette subfamily C member 8)
- TLR4 (toll like receptor 4)
- TNF (tumor necrosis factor)
- COQ2 (coenzyme Q2, polyprenyltransferase)
- NAGS (N-acetylglutamate synthase)

Disease: Neonatal disorder
UMLS: C0021290
